Set: response to gonadotropin-releasing hormone
Species: Homo sapiens
Database: Harmonizome dataset GO Biological Process Annotations 2025
Description: Any process that results in a change in state or activity of a cell or an organism (in terms of movement, secretion, enzyme production, gene expression, etc.) as a result of a gonadotropin-releasing hormone stimulus. Gonadotropin-releasing hormone (GnRH) is a peptide hormone responsible for the release of follicle-stimulating hormone (FSH) and luteinizing hormone (LH) from the anterior pituitary. GnRH is synthesized and released by the hypothalamus. (Gene Ontology, GO_0097210)
Link: http://amigo.geneontology.org/amigo/term/GO:0097210
Set type: biological process
Association: gene-biological process associations from curated gene annotations
Measurement: association by literature curation

Genes (3):
MGARP, TCF12, CRHBP
